Organism: Homo sapiens
Source: ChEA3 tissue library, cervix
Content: genes co-expressed with the factor in samples of this tissue

Co-expressed genes (300):
UBE2QL1, ARHGAP6, CNOT6LP1, EN2, FTOP1, CAP1P2, ZDHHC22, HMGB1P41, ANP32AP1, ACTR3P2, ZFY, RP11-1060J15.5, RP11-213G2.5, MYL6P5, RP11-94D20.1, HMGB1P9, UPK3A, ZNF209P, LOXHD1, RPL10AP5, CLEC4F, RPS6P2, CTD-3066C23.1, AC005019.2, RP11-348M3.2,
PCMTD1P2, RP11-110J1.2, NIFKP2, RPS15AP17, ARF4P1, RPL23AP63, FTLP5, RPL23AP22, FABP5P11, RP11-5P22.1, H3P12, RP11-63E16.1, RPL15P20, OR2C1, RPS11P7, RPL32P31, ZNF807P, RPL12P26, RPL12P27, RP11-1036F1.1, SULT6B1, EIF2S2P2, AC104843.3, CTA-440B3.1, RPL12P29,
UQCRFS1P2, EEF1B2P1, RPS3AP24, HSPA8P9, SLC25A5P5, FO538757.2, NPM1P30, NOC2LP2, RPS26P3, RPS7P3, PLA2G5, RP11-353H3.1, RP3-375P9.2, RP11-397P13.7, RP11-665C16.1, TMEM210, RP11-841C19.1, ZNF441, UQCRBP1, DDX11L9, TRIM71, MT1L, RP11-334L9.1, RP11-129B9.1, AL353662.1,
TBC1D19, AC007899.3, RP11-6C10.1, LRRC39, RP11-458I7.1, RP3-340H11.2, RP11-365H23.1, RP11-570G20.1, RPSAP21, PSMB3P2, RPL11P5, RP13-926M18.1, RP11-331F4.4, AC006539.2, RP11-159H3.1, RGN, RPL6P12, RPL6P30, ITGB7, RP5-1068B5.1, RP3-334F4.2, TNFSF18, TNFRSF8, RPL12P19, KBTBD3,
RP11-1396O13.2, VRTN, TM4SF5, TFF2, BORCS7, MTM1, HPGDS, SLC6A4, CD207, GSPT2, RP11-371E8.4, HTATSF1P2, RPL7P25, PTMAP1, RP11-697N18.1, KLHL20, CENPS-CORT, CTA-85E5.6, RPL30P14, ZNF577, CTD-2192J16.20, OR4A14P, IL22RA2, DUSP18, RP11-715J22.1,
RP11-558O12.1, RPS15AP12, LRCH1, RP11-356O24.1, SEZ6, RP11-259F16.3, RP11-849F2.10, NCR1, RP11-3K24.3, RP11-323I15.2, L3MBTL3, SLC9B1, RP11-722G7.1, HYAL4, CYP7A1, ZNF25, RP11-64K12.1, HOPX, CDNF, SH2D3C, RPS4XP14, ARMCX1, EEF1DP3, AC073900.4, PTMAP3,
ATG4A, ZMYND15, GAPDHP14, CTD-2410N18.1, CTLA4, JCAD, BLNK, RP11-296O14.1, SLC5A2, ZNF468, RPL21P123, ADTRP, PYHIN1, ZNF157, ITGA4, VWC2, PRDM8, CCL19, ERMN, RP11-346C16.4, ST6GALNAC3, KRT26, SLC10A7, NAT1, FCRL3,
RPS7P10, SEPTIN7P9, HAUS1, AC074141.1, XPA, VILL, RPL6P25, ERV3-1, TMSB15B, RP5-994D16.12, B4GALT6, RP11-488C13.1, RP11-8J23.1, RPL36AP41, SEC14L3, ANKRD7, TMEM273, ZFP37, TRPM6, CCDC146, GNGT2, HACD4, P2RY10, MMP3, MUC15,
PAQR8, CTD-3105H18.14, IFI27L2, RASGRP2, RGPD1, EBI3, CD244, YIPF1, RP11-219I21.1, RSPH4A, ZNF484, DHX29, RP11-12A2.1, GPRASP3, SHLD2P1, LBH, TMSB4X, LRRC49, PXK, APOBEC3H, RPL6P21, TAF9BP1, CATSPER1, ZNF136, RBBP9,
CCR2, IRF4, RP11-58A11.2, CNEP1R1, ADPRM, RPL23AP11, FZD1, RP11-643G16.4, TMEM144, ZNF425, MOB4, RNF146, DSE, MAP1LC3B2, DPP10, RP4-765C7.2, RNF7, B3GALNT1, SLC25A30, FUCA1, SUCLA2, RFTN1P1, MPHOSPH6, P2RY14, ASF1A,
ZIK1, GPAT3, RPL23AP18, ACOT4, AL590235.1, PBX3, GSKIP, SCPEP1, SLC5A12, ZNF551, RP11-165H4.2, GOLGA6L4, FMO9P, ENC1, FMO1, VDR, LYSMD3, RPL7AP60, RPL21P8, RP11-382N13.1, ETFRF1, TMEM128, SLC4A8, LAYN, TSPAN2,
SERINC5, ACE, GLTP, RP11-7D5.2, RNF214, SMIM3, APOF, RPL6, RP11-290L7.5, MMP10, MBIP, SNN, FKBP7, FEZ1, PRKAG2, CDIN1, RP11-3K24.1, ZNF221, KCNAB1, TXLNGY, TNRC6C, SPATA31A7, TPO, CEACAM3, SLC24A2

Transcription factor: OSR1 (odd-skipped related transcription factor 1)
